# DBP (D-box binding PAR bZIP transcription factor)

Organism: Homo sapiens
Source: ChEA3 tissue library, adipose
Content: genes co-expressed with the factor in samples of this tissue

Co-expressed genes (300):
ZNF580, PTH1R, SPTBN4, RGS12, DNAJC4, AMT, PEX39, FOXP4, FLT3LG, MRPL55, ZBTB48, HEXD, MXD3, BOK, SLC2A4RG, TESK1, G0S2, MAP2K7, LIPE, MDFI, PKD1L1, NOVA2, PON3, DGAT1, COXFA4L2,
OSBPL7, PSMD9, TEKT3, NHERF2, SNORC, DTYMK, RP11-87C12.2, PIM3, EPHA10, CTD-3006G17.2, CTD-3105H18.18, MYO3A, RP11-20I23.1, STAP2, RP11-420K14.9, OR4K8P, PRPF38AP2, EIF1P3, VWA5B2, IFITM5, PIGFP2, CH17-184J24.1, ANKUB1, HNRNPA1P4, AGPAT2,
ANXA2P2, MAFA, SAMD5, ACTBP8, RP11-603J24.9, FRG1EP, PALM, GLI4, COQ8A, BLOC1S3, ASPNAT, RBP4, XXBAC-B562F10.11, AVP, ZNF80, RP11-480I12.9, AHSP, PCDHB5, KRT8P12, TPRXL, FTH1P10, KCNMB3, PLPPR3, RARRES2, CLASRP,
YBX2, SLC29A4, GPR146, VIPR1, ZNF257, SOD3, RGMA, ZNF687, AKT2, CEBPA, ZNF99, CFD, PNPLA2, CHCHD10, OR5BK1P, SEPTIN1, LRRTM2, RP4-791C19.1, KANK3, C1QTNF4, ZNF358, RBM14-RBM4, PCIF1, SPSB3, SETD1B,
PYCARD, VEGFB, GSTM4, WWP2, ADIRF, LYL1, DNAJC19, BRD7P2, KIAA1614, LRP3, AKAP8L, TRPV3, NOTCH1, POLR2E, H1-10, GPX4, HSPB2-C11orf52, MYCL, HRNR, CYB5R2, DHRS3, BSDC1, KIF26A, OGDH, PYGM,
SCNN1A, RP11-47I22.4, C14orf180, ALPK3, DECR2, MRPL41, LILRA5, ACBD4, RCOR2, AVPR2, RNPEPL1, FHOD1, LRP5, F8A1, PLIN5, RILP, NDUFB7, TINAGL1, TCF15, SLC18A2, ASPHD2, H4C9, NOXA1, MED16, MED15,
SLC25A10, GET4, ATP6V0E2, ATP5F1D, EGLN2, ZNF335, LBX2, PLAC9, EEPD1, UBXN6, CHADL, WNT11, MARCHF2, INF2, TAF5, PNMA8B, PPP1R16A, MESP1, OLR1, BCAM, TMEM143, RSAD1, TRARG1, PACS2, PRAG1,
MYH14, RPLP2, FHIP1B, SELENBP1, PTP4A3, CNTFR, RP11-561B11.2, UCKL1, ZBTB7B, PYROXD2, ARHGEF4, ZFTRAF1, ZNF385A, ARHGEF40, RAB11B, SLC35C1, GNPTG, WIZ, PPP1R1A, OCEL1, FAM193B, AVPI1, IRX2-DT, RAMP2, SDR39U1,
CDKN1C, RBPMS2, CIMAP1D, SOX18, TYSND1, NDN, EGFL7, RHEX, GPX1, VWA1, RASIP1, JAG2, TNFSF12, PLA2G6, DDAH2, POC5, MAU2, REPIN1, COX6A1, GNG7, SIGIRR, ABHD17A, GPT, GATA3, TLE2,
RITA1, GIMAP1-GIMAP5, MMP15, IRX6, ESCO1, FAM178B, CLDN5, MAP3K12, EFNB1, MAP3K11, SH2D3C, TMEM259, SCRN2, PHF8, PDK2, SBK1, SYNGR2, RNF208, SYCE1L, CST3, TBC1D17, FRS3, POMC, C2CD4C, CLEC3B,
GRINA, STON2, LZTS2, YPEL3, CCDC92, PIGZ, FRMD1, ARMH3, OGFOD3, TOR1B, ECHDC3, CKB, CPLX1, C1orf35, TMC6, GGA1, MYOC, MLXIPL, STK40, ADGRL1, HIGD2A, PRR5, ARL2, ZSWIM9, BRD9,
TLE5, SNX15, EXD3, CYB5R3, SOX6, STPG3, ABCG8, USF2, NR1D1, MMAA, NXNL1, LOC440461, ADRA2A, UBE2Q2P2, TRIR, C16orf86, MMP28, HYI, EXOC3L1, IQSEC3, RXRA, HSPA12B, ADM5, DNAJC2, CPQ
